Disease: severe congenital neutropenia 8
Species: Rattus norvegicus
Database: Rat Genome Database disease ontology annotations
Description: An autosomal dominant severe congenital neutropenia characterized by decreased neutrophils and onset of recurrent bacterial infections in early infancy that has material basis in heterozygous mutation in the SRP54 gene on chromosome 14q13.2.
Identifier: DOID:0112135
Synonyms: autosomal dominant severe congenital neutropenia 8 with or without pancreatic dysfunction and/or neurological abnormalities; SCN8; SDSL; severe congenital neutropenia 8, autosomal dominant, with or without pancreatic dysfunction and/or neurologic abnormalities; severe congenital neutropenia, autosomal dominant 8; Shwachman-Diamond syndrome-like
Parent terms: is a autosomal dominant severe congenital neutropenia
Evidence codes: ISO sequence orthology

Genes annotated directly (4):
- Gata6 (GATA binding protein 6): ISO from ClinVar PMID:25741868
- Srp54a (signal recognition particle 54A): ISO from OMIM; ISO from ClinVar PMID:25741868
- Srpra (SRP receptor subunit alpha): ISO from ClinVar
- Vma22 (vacuolar ATPase assembly factor VMA22): ISO from ClinVar PMID:25741868
